Set: MARCH1
Species: Homo sapiens
Database: Harmonizome dataset Pathway Commons Protein-Protein Interactions
Description: membrane-associated ring finger (C3HC4) 1, E3 ubiquitin protein ligase. MARCH1 is a member of the MARCH family of membrane-bound E3 ubiquitin ligases (EC 6.3.2.19). MARCH proteins add ubiquitin (see MIM 191339) to target lysines in substrate proteins, thereby signaling their vesicular transport between membrane compartments. MARCH1 downregulates the surface expression of major histocompatibility complex (MHC) class II molecules (see MIM 142880) and other glycoproteins by directing them to the late endosomal/lysosomal compartment (Bartee et al., 2004 [PubMed 14722266]; Thibodeau et al., 2008 [PubMed 18389477]; De Gassart et al., 2008 [PubMed 18305173]).[supplied by OMIM, Mar 2010] (NCBI Entrez Gene Database, 55016)
Link: http://www.ncbi.nlm.nih.gov/gene/55016
Set type: interacting protein
Association: protein-protein associations from low-throughput or high-throughput protein-protein interaction data
Measurement: association by data aggregation

Genes (11):
UBE2D1, PPP2R1B, TNFRSF10A, CD86, HLA-DRA, TFRC, HLA-DRB1, UBE2H, CDC34, UBC, PPP2R1A
